synaptonemal complex organization
Homo sapiens, Gene Ontology annotations

A process that is carried out at the cellular level which results in the assembly, arrangement of constituent parts, or disassembly of a synaptonemal complex. A synaptonemal complex is a proteinaceous scaffold formed between homologous chromosomes during meiosis.

Identifier: GO:0070193
Synonyms: synaptonemal complex organisation
Parent terms: is a chromosome organization
Child terms with annotated genes: synaptonemal complex assembly (19)
Aspect: biological process
Evidence codes: IEA electronic annotation; ISS sequence or structural similarity

Genes annotated directly (3):
- FBXO47 (F-box protein 47): involved in, ISS; IEA
- SYCE1 (synaptonemal complex central element protein 1): involved in, IEA
- SYCE1L (synaptonemal complex central element protein 1 like): involved in, IEA

Further genes annotated to more specific terms (17):
BAG6, C14orf39, C1orf146, HORMAD1, HORMAD2, MEIOC, P3H4, SHOC1, STAG3, SYCE2, SYCE3, SYCP1, SYCP2, TEX11, TEX12, TEX15, TRIP13
